Organism: Homo sapiens
Source: miEAA, MNDR precursor

microRNAs (209):
hsa-let-7a-1, hsa-let-7a-2, hsa-let-7a-3, hsa-let-7b, hsa-let-7c, hsa-let-7d, hsa-let-7e, hsa-let-7f-1, hsa-let-7f-2, hsa-let-7g, hsa-mir-1-1, hsa-mir-1-2, hsa-mir-101-1, hsa-mir-101-2, hsa-mir-103a-1, hsa-mir-103a-2, hsa-mir-103b-1, hsa-mir-103b-2, hsa-mir-105-1, hsa-mir-105-2, hsa-mir-106a, hsa-mir-1233-1, hsa-mir-1233-2, hsa-mir-124-1, hsa-mir-124-2,
hsa-mir-124-3, hsa-mir-125b-1, hsa-mir-125b-2, hsa-mir-126, hsa-mir-128-1, hsa-mir-128-2, hsa-mir-1285-1, hsa-mir-1285-2, hsa-mir-129-1, hsa-mir-129-2, hsa-mir-1302-1, hsa-mir-1302-2, hsa-mir-1302-3, hsa-mir-1302-4, hsa-mir-1302-5, hsa-mir-1302-6, hsa-mir-1302-7, hsa-mir-1302-8, hsa-mir-130b, hsa-mir-133a-1, hsa-mir-133a-2, hsa-mir-134, hsa-mir-135a-1, hsa-mir-135a-2, hsa-mir-138-1,
hsa-mir-138-2, hsa-mir-141, hsa-mir-142, hsa-mir-145, hsa-mir-146a, hsa-mir-150, hsa-mir-153-1, hsa-mir-153-2, hsa-mir-155, hsa-mir-16-1, hsa-mir-16-2, hsa-mir-17, hsa-mir-181a-1, hsa-mir-181a-2, hsa-mir-181b-1, hsa-mir-181b-2, hsa-mir-184, hsa-mir-185, hsa-mir-192, hsa-mir-194-1, hsa-mir-194-2, hsa-mir-195, hsa-mir-196a-1, hsa-mir-196a-2, hsa-mir-198,
hsa-mir-199a-1, hsa-mir-199a-2, hsa-mir-19b-1, hsa-mir-19b-2, hsa-mir-200a, hsa-mir-200b, hsa-mir-200c, hsa-mir-203a, hsa-mir-205, hsa-mir-208a, hsa-mir-20a, hsa-mir-21, hsa-mir-210, hsa-mir-218-1, hsa-mir-218-2, hsa-mir-223, hsa-mir-224, hsa-mir-23a, hsa-mir-24-1, hsa-mir-24-2, hsa-mir-26a-1, hsa-mir-26a-2, hsa-mir-296, hsa-mir-298, hsa-mir-299,
hsa-mir-29b-1, hsa-mir-29b-2, hsa-mir-30a, hsa-mir-30c-1, hsa-mir-30c-2, hsa-mir-30d, hsa-mir-31, hsa-mir-3130-1, hsa-mir-3130-2, hsa-mir-3179-1, hsa-mir-3179-2, hsa-mir-3179-3, hsa-mir-320a, hsa-mir-320b-1, hsa-mir-320b-2, hsa-mir-320c-1, hsa-mir-320c-2, hsa-mir-320d-1, hsa-mir-320d-2, hsa-mir-324, hsa-mir-329-1, hsa-mir-329-2, hsa-mir-342, hsa-mir-346, hsa-mir-365a,
hsa-mir-376a-1, hsa-mir-376a-2, hsa-mir-378d-1, hsa-mir-378d-2, hsa-mir-383, hsa-mir-409, hsa-mir-423, hsa-mir-429, hsa-mir-433, hsa-mir-450a-1, hsa-mir-450a-2, hsa-mir-484, hsa-mir-486-1, hsa-mir-494, hsa-mir-509-1, hsa-mir-509-2, hsa-mir-509-3, hsa-mir-512-1, hsa-mir-512-2, hsa-mir-513a-1, hsa-mir-513a-2, hsa-mir-514a-1, hsa-mir-514a-2, hsa-mir-514a-3, hsa-mir-515-1,
hsa-mir-515-2, hsa-mir-516a-1, hsa-mir-516a-2, hsa-mir-516b-1, hsa-mir-516b-2, hsa-mir-518a-1, hsa-mir-518a-2, hsa-mir-518b, hsa-mir-518c, hsa-mir-519a-1, hsa-mir-519a-2, hsa-mir-521-1, hsa-mir-521-2, hsa-mir-526a-1, hsa-mir-526a-2, hsa-mir-548a-1, hsa-mir-548a-2, hsa-mir-548a-3, hsa-mir-548d-1, hsa-mir-548d-2, hsa-mir-550a-1, hsa-mir-550a-2, hsa-mir-550a-3, hsa-mir-550b-1, hsa-mir-550b-2,
hsa-mir-557, hsa-mir-575, hsa-mir-583, hsa-mir-596, hsa-mir-600, hsa-mir-601, hsa-mir-602, hsa-mir-608, hsa-mir-611, hsa-mir-612, hsa-mir-615, hsa-mir-622, hsa-mir-629, hsa-mir-637, hsa-mir-638, hsa-mir-642a, hsa-mir-654, hsa-mir-657, hsa-mir-658, hsa-mir-662, hsa-mir-663a, hsa-mir-7-1, hsa-mir-7-2, hsa-mir-7-3, hsa-mir-769,
hsa-mir-9-1, hsa-mir-9-2, hsa-mir-9-3, hsa-mir-92a-1, hsa-mir-92a-2, hsa-mir-941-1, hsa-mir-941-3, hsa-mir-941-4, hsa-mir-99a

microRNA set: Systemic lupus erythematosus
